Organism: Homo sapiens
Source: GenCC gene-disease validity submissions

Genes (1):
- TINF2 (TERF1 interacting nuclear factor 2): limited (autosomal dominant, Ambry Genetics)

Disease: thyroid gland papillary carcinoma
Identifier: MONDO:0005075
